Relations of Homo sapiens DCUN1D1 in curated interaction databases, through Pathway Commons

DCUN1D1 interacts with ABRAXAS2 (IntAct/BioGRID) [PMID 32296183]; ACTBL2 (IntAct/BioGRID) [PMID 21145461]; AGL (IntAct/BioGRID) [PMID 21145461]; API5 (IntAct/BioGRID) [PMID 21145461]; APPBP2 (IntAct) [PMID 21145461]; ARHGEF1 (IntAct/BioGRID) [PMID 21145461]; ARIH1 (BioGRID) [PMID 30587576]; ARIH2 (BioGRID) [PMID 30587576]; ARRDC3 (IntAct/BioGRID) [PMID 25416956, 32296183]; ASB3 (IntAct/BioGRID) [PMID 21145461]; ASB6 (IntAct/BioGRID) [PMID 21145461]; ASNS (IntAct/BioGRID) [PMID 21145461]; ATF1 (BioGRID) [PMID 21145461]; AURKB (BioGRID) [PMID 25411243]; BAG4 (IntAct/BioGRID) [PMID 21145461]; BFSP1 (IntAct/BioGRID) [PMID 21145461]; BLOC1S5 (BioGRID) [PMID 21145461]; BRAP (BioGRID) [PMID 35831314]; BRWD1 (IntAct) [PMID 21145461]; BTBD9 (IntAct/BioGRID) [PMID 21145461]; C16orf89 (IntAct/BioGRID) [PMID 21145461]; C1QBP (IntAct/BioGRID) [PMID 21145461]; CALM1 (BioGRID) [PMID 15840729]; CALM2 (BioGRID) [PMID 15840729]; CALM3 (BioGRID) [PMID 15840729].
DCUN1D1 interacts with CAND1 (IntAct/BioGRID) [PMID 18826954, 21145461, 24192928, 25349211, 25411243, 26906416 and 3 more]; CBR3 (IntAct/BioGRID) [PMID 21145461]; CDIP1 (IntAct/BioGRID) [PMID 32296183]; CEMIP (IntAct/BioGRID) [PMID 21145461]; CEP76 (IntAct/BioGRID) [PMID 21145461]; CLTC (IntAct/BioGRID) [PMID 21145461]; COPS2 (IntAct/BioGRID) [PMID 21145461]; COPS3 (IntAct/BioGRID) [PMID 21145461, 30587576]; COPS4 (IntAct/BioGRID) [PMID 21145461]; COPS5 (IntAct/BioGRID) [PMID 21145461]; COPS6 (IntAct/BioGRID) [PMID 21145461]; COPS7A (IntAct/BioGRID) [PMID 21145461]; COPS7B (IntAct/BioGRID) [PMID 21145461, 30587576]; COPS8 (IntAct/BioGRID) [PMID 21145461, 30587576]; COPS9 (IntAct/BioGRID) [PMID 21145461]; CSTB (IntAct/BioGRID) [PMID 21145461]; CSTF1 (BioGRID) [PMID 26344197]; CUL1 (IntAct/DIP/BioGRID) [PMID 18826954, 19617556, 21145461, 21247897, 21813641, 23201271 and 7 more]; CUL2 (IntAct/DIP/BioGRID) [PMID 18826954, 19617556, 21145461, 23201271, 23401859, 24192928 and 4 more]; CUL3 (IntAct/DIP/BioGRID) [PMID 18826954, 19617556, 21145461, 23201271, 24192928, 25349211 and 6 more]; CUL4A (IntAct/DIP/BioGRID) [PMID 18826954, 19617556, 21145461, 23201271, 26906416, 30587576 and 1 more]; CUL4B (IntAct/DIP/BioGRID) [PMID 18826954, 19617556, 21145461, 23201271, 26906416, 30587576 and 1 more]; CUL5 (IntAct/DIP/BioGRID) [PMID 18826954, 19617556, 21145461, 23201271, 26906416, 30587576 and 1 more]; CYB5D1 (IntAct/BioGRID) [PMID 21145461]; DAZAP2 (IntAct/BioGRID/HPRD) [PMID 16189514, 25416956, 32296183].
DCUN1D1 interacts with DCAF1 (IntAct/BioGRID) [PMID 21145461]; DCAF11 (BioGRID) [PMID 37689310]; DCUN1D2 (IntAct/BioGRID) [PMID 21145461]; DCUN1D3 (DIP) [PMID 19617556]; DDB1 (IntAct/BioGRID) [PMID 21145461, 26906416]; DDX1 (IntAct/BioGRID) [PMID 21145461]; DDX3X (IntAct/BioGRID) [PMID 21145461]; DDX4 (IntAct/BioGRID) [PMID 21145461]; DDX5 (IntAct/BioGRID) [PMID 21145461]; DDX56 (IntAct/BioGRID) [PMID 21145461]; DET1 (BioGRID) [PMID 37689310]; DHX57 (IntAct/BioGRID) [PMID 21145461]; DHX9 (IntAct/BioGRID) [PMID 21145461]; DLG1 (IntAct) [PMID 24550280]; DNAAF5 (BioGRID) [PMID 26344197]; DNAJC10 (IntAct/BioGRID) [PMID 21145461]; DNAJC9 (IntAct/BioGRID) [PMID 21145461]; DVL2 (IntAct/BioGRID) [PMID 27107012]; EEF1A1 (IntAct/BioGRID) [PMID 21145461]; EEF1A2 (IntAct/BioGRID) [PMID 21145461]; EIF4G2 (IntAct/BioGRID) [PMID 21145461]; ELOB (IntAct/BioGRID) [PMID 21145461]; ELOC (IntAct/BioGRID) [PMID 21145461, 30587576]; ELOCP3 (BioGRID) [PMID 21145461]; EML1 (IntAct/BioGRID) [PMID 21145461].
DCUN1D1 interacts with ENTREP1 (IntAct) [PMID 34927784]; EWSR1 (IntAct/BioGRID) [PMID 21145461]; FAM168A (IntAct/BioGRID) [PMID 32296183]; FASN (IntAct/BioGRID) [PMID 21145461]; FBF1 (IntAct/BioGRID) [PMID 21145461]; FBXO7 (BioGRID) [PMID 35831314]; FEM1B (IntAct/BioGRID) [PMID 21145461]; FLG2 (IntAct/BioGRID) [PMID 21145461]; FUS (IntAct/BioGRID) [PMID 21145461]; GALE (BioGRID) [PMID 26344197]; GDI1 (BioGRID) [PMID 22863883]; GLRX3 (BioGRID) [PMID 22863883]; GMPPA (IntAct/BioGRID) [PMID 32296183]; GOLPH3 (BioGRID) [PMID 26344197]; GPS1 (IntAct/BioGRID) [PMID 21145461]; GRB2 (IntAct/BioGRID) [PMID 21145461]; HIF1A (BioGRID) [PMID 23401859]; HMGCR (IntAct/BioGRID) [PMID 21145461]; HNRNPA1 (IntAct/BioGRID) [PMID 21145461]; HNRNPA2B1 (IntAct/BioGRID) [PMID 21145461]; HNRNPA3 (IntAct/BioGRID) [PMID 21145461]; HNRNPAB (IntAct/BioGRID) [PMID 21145461]; HNRNPD (IntAct/BioGRID) [PMID 21145461]; HNRNPDL (IntAct/BioGRID) [PMID 21145461]; HNRNPF (IntAct/BioGRID) [PMID 21145461].
DCUN1D1 interacts with HNRNPH1 (IntAct/BioGRID) [PMID 21145461]; HNRNPH2 (BioGRID) [PMID 21145461]; HNRNPH3 (IntAct/BioGRID) [PMID 21145461]; HNRNPK (IntAct/BioGRID) [PMID 21145461]; HNRNPU (IntAct/BioGRID) [PMID 21145461]; HNRNPUL1 (IntAct/BioGRID) [PMID 21145461]; HSP90AA1 (IntAct/BioGRID) [PMID 21145461]; HSP90AB1 (IntAct/BioGRID) [PMID 21145461]; HSPA1A (BioGRID) [PMID 21145461]; HSPA1B (BioGRID) [PMID 21145461]; HSPA1L (IntAct/BioGRID) [PMID 21145461]; HSPA5 (IntAct/BioGRID) [PMID 21145461]; HSPA7 (IntAct/BioGRID) [PMID 21145461]; HSPA8 (IntAct/BioGRID) [PMID 21145461]; HSPA9 (IntAct/BioGRID) [PMID 21145461]; IGHV3OR15-7 (BioGRID) [PMID 21145461]; ILF2 (IntAct/BioGRID) [PMID 21145461]; ILF3 (IntAct/BioGRID) [PMID 21145461]; KBTBD6 (IntAct/BioGRID) [PMID 21145461]; KCTD10 (IntAct/BioGRID) [PMID 21145461]; KCTD3 (IntAct/BioGRID) [PMID 21145461]; KHDRBS1 (IntAct/BioGRID) [PMID 30021884]; KLHDC10 (IntAct/BioGRID) [PMID 21145461]; KLHDC2 (IntAct/BioGRID) [PMID 21145461]; KLHL12 (IntAct/BioGRID) [PMID 21145461].
DCUN1D1 interacts with KLHL13 (IntAct/BioGRID) [PMID 21145461]; KLHL15 (IntAct/BioGRID) [PMID 21145461]; KLHL18 (IntAct/BioGRID) [PMID 21145461]; KLHL20 (IntAct) [PMID 21145461]; KLHL21 (IntAct) [PMID 21145461]; KLHL22 (IntAct/BioGRID) [PMID 21145461]; KLHL23 (IntAct/BioGRID) [PMID 21145461]; KLHL26 (IntAct/BioGRID) [PMID 21145461]; KLHL42 (IntAct/BioGRID) [PMID 21145461]; KLHL8 (IntAct/BioGRID) [PMID 21145461]; KLHL9 (IntAct/BioGRID) [PMID 21145461]; KRT1 (IntAct/BioGRID) [PMID 21145461]; KRT10 (IntAct/BioGRID) [PMID 21145461]; KRT2 (IntAct/BioGRID) [PMID 21145461]; KRT24 (IntAct/BioGRID) [PMID 21145461]; KRT5 (IntAct/BioGRID) [PMID 21145461]; KRT75 (IntAct/BioGRID) [PMID 21145461]; KRT77 (IntAct/BioGRID) [PMID 21145461]; KRT9 (IntAct/BioGRID) [PMID 21145461]; LAPTM5 (IntAct/BioGRID/HPRD) [PMID 15231748]; LATS1 (IntAct/BioGRID) [PMID 21145461]; LGALS3BP (IntAct/BioGRID) [PMID 21145461]; LRRC41 (IntAct/BioGRID) [PMID 21145461]; LSM12 (IntAct/BioGRID) [PMID 21145461]; LZTS2 (IntAct/BioGRID) [PMID 25416956, 32296183].
DCUN1D1 interacts with MAP3K1 (BioGRID) [PMID 25260751]; MAPK1 (BioGRID) [PMID 26344197]; MAPK3 (BioGRID) [PMID 26344197]; MCC (IntAct) [PMID 17353931]; MCM3 (IntAct/BioGRID) [PMID 21145461]; MRPS23 (IntAct/BioGRID) [PMID 21145461]; MTHFD1 (IntAct/BioGRID) [PMID 21145461]; NCL (IntAct/BioGRID) [PMID 21145461]; NEDD4 (BioGRID) [PMID 21813641]; NEDD8 (IntAct/BioGRID) [PMID 21145461, 24949976]; NFKB1 (IntAct/BioGRID) [PMID 21145461]; NPM1 (IntAct/BioGRID) [PMID 21145461]; NUDCD3 (IntAct/BioGRID) [PMID 21145461]; NUDT1 (IntAct/BioGRID) [PMID 21145461]; PA2G4 (BioGRID) [PMID 35831314]; PABPC1 (IntAct/BioGRID) [PMID 21145461]; PABPC4 (IntAct/BioGRID) [PMID 21145461]; PCBD1 (IntAct/BioGRID) [PMID 21145461]; PEDS1 (BioGRID) [PMID 35831314]; PEDS1-UBE2V1 (BioGRID) [PMID 35831314]; PHIP (IntAct/BioGRID) [PMID 21145461]; PIP4K2C (BioGRID) [PMID 33961781]; PLEKHB2 (IntAct/BioGRID) [PMID 32296183]; PLOD1 (IntAct/BioGRID) [PMID 21145461]; POLL (IntAct/BioGRID) [PMID 21145461].
DCUN1D1 interacts with POLR2A (IntAct/BioGRID) [PMID 21145461]; POLR2I (IntAct/BioGRID) [PMID 21145461]; PRDX1 (IntAct/BioGRID) [PMID 21145461]; PRDX3 (IntAct/BioGRID) [PMID 21145461]; PRPSAP2 (IntAct/BioGRID) [PMID 21145461]; QPCT (IntAct/BioGRID) [PMID 21145461]; RAB40C (IntAct/BioGRID) [PMID 21145461]; RARA (BioGRID) [PMID 21145461]; RBM3 (IntAct/BioGRID) [PMID 21145461]; RBX1 (IntAct/BioGRID) [PMID 18826954, 19617556, 24192928, 24949976, 25349211, 25411243 and 3 more]; RCHY1 (BioGRID) [PMID 35831314]; RGSL1 (IntAct/BioGRID) [PMID 21145461]; RHOA (BioGRID) [PMID 25411243]; RNF11 (IntAct/BioGRID/HPRD) [PMID 15231748]; RNF20 (BioGRID) [PMID 35831314]; RNF40 (BioGRID) [PMID 35831314]; RNMT (IntAct/BioGRID) [PMID 21145461]; RPL15 (IntAct/BioGRID) [PMID 21145461]; RPL18 (IntAct/BioGRID) [PMID 21145461]; RPL23A (IntAct/BioGRID) [PMID 21145461]; RPL36AP37 (BioGRID) [PMID 21145461]; RPL4 (IntAct/BioGRID) [PMID 21145461]; RPL6 (IntAct/BioGRID) [PMID 21145461]; RPL7A (IntAct) [PMID 21145461]; RPL7AP27 (BioGRID) [PMID 21145461].
DCUN1D1 interacts with RPL7AP9 (BioGRID) [PMID 21145461]; RPL7P32 (BioGRID) [PMID 21145461]; RPL9 (IntAct/BioGRID) [PMID 21145461]; RPL9P7 (IntAct/BioGRID) [PMID 21145461]; RPL9P8 (IntAct/BioGRID) [PMID 21145461]; RPLP0 (IntAct/BioGRID) [PMID 21145461]; RPLP2 (IntAct/BioGRID) [PMID 21145461]; RPS10 (IntAct/BioGRID) [PMID 21145461]; RPS2 (IntAct/BioGRID) [PMID 21145461]; RPS3A (IntAct/BioGRID) [PMID 21145461]; RPS6 (IntAct/BioGRID) [PMID 21145461]; RPS8 (IntAct/BioGRID) [PMID 21145461]; RTRAF (IntAct/BioGRID) [PMID 21145461]; S100A7 (IntAct/BioGRID) [PMID 21145461]; SCRIB (IntAct/BioGRID) [PMID 21145461]; SDHA (IntAct/BioGRID) [PMID 21145461]; SEC23A (BioGRID) [PMID 26344197]; SEC23B (BioGRID) [PMID 26344197]; SELENOF (BioGRID) [PMID 21145461]; SHKBP1 (IntAct/BioGRID) [PMID 21145461]; SLAMF1 (BioGRID) [PMID 21145461]; SLC25A5 (IntAct/BioGRID) [PMID 21145461]; SMAD2 (IntAct/BioGRID/HPRD) [PMID 15231748]; SMIM17 (BioGRID) [PMID 21145461]; SNRNP200 (IntAct/BioGRID) [PMID 21145461].
DCUN1D1 interacts with SNRNP70 (IntAct/BioGRID) [PMID 21145461]; SNRPB (IntAct/BioGRID) [PMID 21145461]; SNRPC (IntAct/BioGRID) [PMID 21145461]; SNRPD1 (BioGRID) [PMID 21145461]; SNRPD2 (IntAct/BioGRID) [PMID 21145461]; SNRPD3 (IntAct/BioGRID) [PMID 21145461]; SNRPE (IntAct/BioGRID) [PMID 21145461]; SNRPG (IntAct/BioGRID) [PMID 21145461]; SOCS5 (IntAct/BioGRID) [PMID 21145461]; SOCS6 (IntAct/BioGRID) [PMID 21145461]; SPANXN4 (BioGRID) [PMID 33961781]; SSBP1 (IntAct/BioGRID) [PMID 21145461]; STRBP (IntAct/BioGRID) [PMID 21145461]; STUB1 (BioGRID) [PMID 35831314]; SUSD6 (IntAct/BioGRID) [PMID 32296183]; SYNCRIP (IntAct/BioGRID) [PMID 21145461]; TAF15 (IntAct/BioGRID) [PMID 21145461]; TFG (IntAct/BioGRID) [PMID 21145461]; TIA1 (IntAct/BioGRID) [PMID 21145461]; TIAL1 (IntAct/BioGRID) [PMID 21145461]; TLE5 (IntAct/BioGRID) [PMID 27107012]; TMEM239 (IntAct/BioGRID) [PMID 32296183]; TNFAIP1 (IntAct/BioGRID) [PMID 21145461]; TNRC6B (IntAct/BioGRID) [PMID 21145461]; TP53 (BioGRID) [PMID 32807901].
DCUN1D1 interacts with TP53BP2 (IntAct/BioGRID) [PMID 25416956]; TRAF2 (BioGRID) [PMID 35831314]; TRIM39 (IntAct/BioGRID/HPRD) [PMID 16189514, 25416956, 27107012, 32296183]; TRIM54 (IntAct/BioGRID) [PMID 25416956]; TRIM67 (BioGRID) [PMID 36215168]; TRIM8 (IntAct/BioGRID) [PMID 32296183]; TRRAP (IntAct/BioGRID) [PMID 21145461]; TUBA1C (IntAct/BioGRID) [PMID 21145461]; TUBA4A (IntAct/BioGRID) [PMID 21145461]; TUBB (IntAct/BioGRID) [PMID 21145461]; TUBB4B (IntAct/BioGRID) [PMID 21145461]; TUT4 (IntAct/BioGRID) [PMID 21145461]; TXN (IntAct/BioGRID) [PMID 21145461]; TXNDC5 (BioGRID) [PMID 21145461]; UBA1 (IntAct) [PMID 25260751]; UBC (BioGRID) [PMID 21145461, 25411243, 30587576, 31494268, 31699778]; UBE2D3 (BioGRID) [PMID 30587576]; UBE2F (BioGRID) [PMID 23201271, 30587576]; UBE2M (IntAct/DIP/BioGRID) [PMID 18826954, 19617556, 21145461, 21940857, 23201271, 24949976 and 15 more]; UBE2N (IntAct/BioGRID) [PMID 25260751, 35831314]; UBE2V1 (IntAct/BioGRID) [PMID 25260751, 35831314]; UFD1 (BioGRID) [PMID 26344197]; UGGT1 (IntAct/BioGRID) [PMID 21145461]; UNC80 (IntAct/BioGRID) [PMID 21145461]; VBP1 (BioGRID) [PMID 26344197].
DCUN1D1 interacts with VHL (BioGRID) [PMID 23401859]; VPS35L (BioGRID) [PMID 26344197]; VPS37B (IntAct/BioGRID) [PMID 25416956]; WSB1 (IntAct/BioGRID) [PMID 21145461]; XPO6 (BioGRID) [PMID 26344197]; YBX3 (IntAct/BioGRID) [PMID 21145461]; YWHAB (IntAct/BioGRID) [PMID 21145461]; YWHAE (IntAct/BioGRID) [PMID 21145461]; ZNF326 (IntAct/BioGRID) [PMID 21145461]; ZNF699 (IntAct/BioGRID) [PMID 21145461]; ZRANB1 (BioGRID) [PMID 35944360].